# DDX5

Organism: Homo sapiens
Source: miEAA, NPInter mature

microRNAs (198):
hsa-miR-1-3p hsa-miR-106a-3p hsa-miR-106b-3p hsa-miR-1183 hsa-miR-1197 hsa-miR-1208 hsa-miR-1225-3p hsa-miR-1237-3p hsa-miR-1251-5p hsa-miR-125a-3p hsa-miR-125b-5p hsa-miR-1264 hsa-miR-127-3p hsa-miR-127-5p hsa-miR-1276 hsa-miR-1298-5p hsa-miR-1303 hsa-miR-132-3p hsa-miR-135b-5p hsa-miR-138-2-3p hsa-miR-141-3p hsa-miR-142-3p hsa-miR-145-3p hsa-miR-150-3p hsa-miR-151a-3p
hsa-miR-15a-3p hsa-miR-15b-5p hsa-miR-16-1-3p hsa-miR-16-2-3p hsa-miR-17-3p hsa-miR-181a-3p hsa-miR-181b-5p hsa-miR-181c-3p hsa-miR-181d-5p hsa-miR-183-3p hsa-miR-185-3p hsa-miR-188-3p hsa-miR-1915-3p hsa-miR-193b-3p hsa-miR-195-3p hsa-miR-196b-3p hsa-miR-1976 hsa-miR-199a-3p hsa-miR-199b-3p hsa-miR-199b-5p hsa-miR-200a-3p hsa-miR-200b-5p hsa-miR-204-3p hsa-miR-205-3p hsa-miR-2054
hsa-miR-206 hsa-miR-208a-3p hsa-miR-208b-3p hsa-miR-20a-3p hsa-miR-20b-3p hsa-miR-211-3p hsa-miR-2113 hsa-miR-2115-3p hsa-miR-212-3p hsa-miR-223-3p hsa-miR-224-3p hsa-miR-224-5p hsa-miR-2276-3p hsa-miR-2278 hsa-miR-23a-3p hsa-miR-28-3p hsa-miR-29a-3p hsa-miR-29a-5p hsa-miR-29b-2-5p hsa-miR-29c-3p hsa-miR-300 hsa-miR-302a-3p hsa-miR-302b-3p hsa-miR-302d-3p hsa-miR-3064-3p
hsa-miR-3120-3p hsa-miR-3121-3p hsa-miR-3123 hsa-miR-3128 hsa-miR-3130-3p hsa-miR-3133 hsa-miR-3139 hsa-miR-3148 hsa-miR-3149 hsa-miR-3154 hsa-miR-3163 hsa-miR-3167 hsa-miR-3183 hsa-miR-3202 hsa-miR-320b hsa-miR-320c hsa-miR-320d hsa-miR-323a-3p hsa-miR-326 hsa-miR-329-3p hsa-miR-330-3p hsa-miR-335-3p hsa-miR-338-3p hsa-miR-33a-3p hsa-miR-33b-3p
hsa-miR-340-3p hsa-miR-340-5p hsa-miR-345-5p hsa-miR-34a-3p hsa-miR-34b-3p hsa-miR-34c-3p hsa-miR-361-3p hsa-miR-362-3p hsa-miR-362-5p hsa-miR-374a-3p hsa-miR-375-3p hsa-miR-377-3p hsa-miR-381-3p hsa-miR-382-5p hsa-miR-409-5p hsa-miR-410-3p hsa-miR-424-5p hsa-miR-425-3p hsa-miR-4262 hsa-miR-4264 hsa-miR-4275 hsa-miR-429 hsa-miR-4297 hsa-miR-4302 hsa-miR-431-5p
hsa-miR-4311 hsa-miR-4314 hsa-miR-4317 hsa-miR-4319 hsa-miR-4323 hsa-miR-4325 hsa-miR-4330 hsa-miR-4429 hsa-miR-454-3p hsa-miR-4644 hsa-miR-486-3p hsa-miR-490-3p hsa-miR-493-3p hsa-miR-497-3p hsa-miR-499a-3p hsa-miR-500a-3p hsa-miR-500b-5p hsa-miR-501-3p hsa-miR-502-3p hsa-miR-503-3p hsa-miR-508-3p hsa-miR-509-3-5p hsa-miR-509-3p hsa-miR-5195-3p hsa-miR-519a-3p
hsa-miR-519b-3p hsa-miR-519c-3p hsa-miR-519d-3p hsa-miR-526b-3p hsa-miR-539-5p hsa-miR-542-3p hsa-miR-543 hsa-miR-544a hsa-miR-545-3p hsa-miR-548a-3p hsa-miR-548d-3p hsa-miR-548k hsa-miR-548l hsa-miR-548n hsa-miR-548o-3p hsa-miR-548p hsa-miR-548t-5p hsa-miR-551b-3p hsa-miR-5590-3p hsa-miR-561-3p hsa-miR-570-3p hsa-miR-578 hsa-miR-579-3p hsa-miR-583 hsa-miR-586
hsa-miR-590-3p hsa-miR-593-3p hsa-miR-596 hsa-miR-598-3p hsa-miR-603 hsa-miR-607 hsa-miR-613 hsa-miR-622 hsa-miR-641 hsa-miR-643 hsa-miR-655-3p hsa-miR-664a-3p hsa-miR-6866-3p hsa-miR-708-3p hsa-miR-758-3p hsa-miR-767-3p hsa-miR-873-5p hsa-miR-876-5p hsa-miR-888-3p hsa-miR-891b hsa-miR-924 hsa-miR-93-3p hsa-miR-944
